Pathway: TRAF6-mediated induction of TAK1 complex within TLR4 complex
Species: Rattus norvegicus
Database: Reactome, Enrichment Map gene sets
Identifier: R-RNO-937072.1
Note: members projected from human orthologs

Genes (16):
Ticam2 Tab1 Sarm1 Ly96 Tab2 Ubc Irak2 Ubbl1 Map3k7 Ubb Rps27a Tab3 Traf6 Tlr4 Cd14 Ticam1
